Organism: Homo sapiens
Source: Harmonizome dataset HMDB Metabolites of Enzymes
Set type: metabolite
Association: protein-metabolite associations by manual literature curation
Measurement: association by literature curation

Genes (34):
APOA1, APOA4, APOA5, APOB, APOC3, APOE, CD36, CEL, CES1, CETP, CPT1A, CPT1B, CPT2, DGAT1, DGAT2, LIPA, LIPC, LIPE, LIPF, LIPG, LPL, MGLL, MOGAT1, MOGAT2, MOGAT3,
MTTP, P4HB, PLB1, PNLIP, PNLIPRP1, PNLIPRP2, PNPLA3, PNPLA4, SLC27A1

Set: TG(16:1(9Z)/22:1(13Z)/22:6(4Z,7Z,10Z,13Z,16Z,19Z))
Link: http://www.hmdb.ca/metabolites/HMDB48719
